GO0008633 activation of pro apoptotic gene products
Mus musculus, miEAA, miRWalk GO mature

microRNAs (12):
- mmu-miR-324-3p
- mmu-let-7c-5p
- mmu-miR-7b-5p
- mmu-miR-449a-5p
- mmu-miR-425-5p
- mmu-miR-451a
- mmu-miR-27b-3p
- mmu-miR-709
- mmu-miR-23b-3p
- mmu-miR-140-5p
- mmu-miR-24-3p
- mmu-miR-136-5p
